Organism: Macaca mulatta
Source: Gene Ontology annotations
Aspect: biological process
Evidence codes: IBA biological aspect of ancestor; IEA electronic annotation

Genes annotated directly (6):
- ALDOA (aldolase, fructose-bisphosphate A): involved in, IEA; IBA
- ALDOB (aldolase, fructose-bisphosphate B): involved in, IBA; IEA
- ALDOC (aldolase, fructose-bisphosphate C): involved in, IBA; IEA
- PFKL (phosphofructokinase, liver type): involved in, IBA; IEA
- PFKM (phosphofructokinase, muscle): involved in, IBA
- PFKP (phosphofructokinase, platelet): involved in, IBA

GO term: fructose 1,6-bisphosphate metabolic process
The chemical reactions and pathways involving fructose 1,6-bisphosphate, also known as FBP. The D enantiomer is a metabolic intermediate in glycolysis and gluconeogenesis.
Identifier: GO:0030388
Synonyms: fructose 1,6-bisphosphate metabolism
Parent terms: is a organophosphate metabolic process; is a carbohydrate derivative metabolic process
